Organism: Rattus norvegicus
Source: PathWhiz, Enrichment Map gene sets
Note: members projected from human orthologs

Genes (17):
- Acox2 (acyl-CoA oxidase 2)
- Akr1c1 (aldo-keto reductase family 1, member C1)
- Akr1d1 (aldo-keto reductase family 1, member D1)
- Amacr (alpha-methylacyl-CoA racemase)
- Baat (bile acid CoA:amino acid N-acyltransferase)
- Ch25h (cholesterol 25-hydroxylase)
- Cyp27a1 (cytochrome P450, family 27, subfamily a, polypeptide 1)
- Cyp39a1 (cytochrome P450, family 39, subfamily a, polypeptide 1)
- Cyp46a1 (cytochrome P450, family 46, subfamily a, polypeptide 1)
- Cyp7a1 (cytochrome P450 family 7 subfamily A member 1)
- Cyp7b1 (cytochrome P450 family 7 subfamily B member 1)
- Cyp8b1 (cytochrome P450 family 8 subfamily B member 1)
- Hsd17b4 (hydroxysteroid (17-beta) dehydrogenase 4)
- Hsd3b7 (hydroxy-delta-5-steroid dehydrogenase, 3 beta- and steroid delta-isomerase 7)
- Lipa (lipase A, lysosomal acid type)
- Scp2 (sterol carrier protein 2)
- Slc27a5 (solute carrier family 27 member 5)

Pathway: Familial Hypercholanemia (FHCA)
Identifier: PW000194
